# TG(22:4(7Z,10Z,13Z,16Z)/18:1(11Z)/18:4(6Z,9Z,12Z,15Z))

Organism: Homo sapiens
Source: Harmonizome dataset HMDB Metabolites of Enzymes
Set type: metabolite
Association: protein-metabolite associations by manual literature curation
Measurement: association by literature curation

Genes (34):
DGAT1, APOC3, CES1, PNPLA4, PLB1, MOGAT2, MGLL, CPT1B, LIPE, CPT2, CEL, LIPG, LIPF, PNLIP, LIPC, APOA1, PNLIPRP1, APOE, DGAT2, PNPLA3, APOB, APOA5, LPL, MTTP, APOA4,
SLC27A1, P4HB, CETP, MOGAT1, LIPA, CPT1A, CD36, MOGAT3, PNLIPRP2

Link: http://www.hmdb.ca/metabolites/HMDB54724
